# CEMDL(WBbt:0004945)

Organism: Caenorhabditis elegans
Source: WormEnrichr library Anatomic Associations WormBase 2018
Set type: genes associated with an anatomical structure

Genes (24):
- osm-9 (Ion transport domain-containing protein)
- tba-6 (Tubulin alpha chain)
- pkd-2 (Polycystin-2)
- klp-6 (Kinesin-like protein)
- nphp-4 (uncharacterized protein)
- stam-1 (Signal transducing adapter molecule 1)
- tbb-4 (Tubulin beta-4 chain)
- osm-3 (Osmotic avoidance abnormal protein 3)
- ida-1 (Receptor-type tyrosine-protein phosphatase-like ida-1)
- osm-6 (Intraflagellar transport protein 52 C-terminal domain-containing protein)
- atp-2 (ATP synthase subunit beta, mitochondrial)
- lov-1 (Location of vulva defective 1)
- cil-7 (CILiary localization)
- cwp-5 (Coexpressed With Polycystins)
- flp-19 (WANQVRF-amide)
- nphp-2 (ANK_REP_REGION domain-containing protein)
- daf-37 (G-protein coupled receptor daf-37)
- daf-19 (RFX-like transcription factor daf-19)
- cho-1 (High-affinity choline transporter 1)
- nphp-1 (Nephrocystin-1-like protein)
- unc-17 (Vesicular acetylcholine transporter unc-17)
- ceh-30 (Homeobox protein ceh-30)
- ccpp-1 (Cytosolic carboxypeptidase 1)
- unc-86 (Transcription factor unc-86)
